Yin Deficiency
Rattus norvegicus, Rat Genome Database disease ontology annotations

In the YIN-YANG system of philosophy and medicine, an insufficiency of body fluid (called yinxu), manifesting often as irritability, thirst, constipation, etc. (The Pinyin Chinese-English Dictionary, 1979).

Identifier: DOID:9004968
Synonyms: Yin Deficiencies; Yin Hsu; Yin Xu; Yinxu
Parent terms: is a Pathologic Processes
Evidence codes: IEP expression pattern

Genes annotated directly (6):
- Sell (selectin L): IEP PMID:29729385
- Plg (plasminogen): IEP PMID:29729385
- Pon1 (paraoxonase 1): IEP PMID:27843478
- Mbl2 (mannose binding lectin 2): treatment, IEP PMID:29729385
- Apoc3 (apolipoprotein C3): IEP PMID:27843478
- Azgp1 (alpha-2-glycoprotein 1, zinc-binding): treatment, IEP PMID:29729385
